# cellular response to mycotoxin

Organism: Rattus norvegicus
Source: Gene Ontology annotations
Aspect: biological process
Evidence codes: IEA electronic annotation; IEP expression pattern; ISO sequence orthology

Any process that results in a change in state or activity of a cell (in terms of movement, secretion, enzyme production, gene expression, etc.) as a result of a mycotoxin stimulus. A mycotoxin is a toxic chemical substance produced by fungi.

Genes annotated directly (3):
- Abcb1a (ATP binding cassette subfamily B member 1A): involved in, IEP PMID:23707492
- Cers1 (ceramide synthase 1): involved in, ISO
- Gdf1 (growth differentiation factor 1): involved in, IEA

Identifier: GO:0036146
Parent terms: is a response to mycotoxin; is a cellular response to toxic substance
